hsa-miR-330-5p
Homo sapiens, Harmonizome dataset TargetScan Predicted Nonconserved microRNA Targets

Link: http://www.targetscan.org/cgi-bin/targetscan/vert_70/targetscan.cgi?mirg=hsa-miR-330-5p
Set type: microRNA
Association: target gene-microRNA associations predicted using nonconserved miRNA seed sequences
Measurement: association by computational motif search

Genes (613):
CFAP144, PRAMEF8, C1orf105, KLK5, MED4, CD3G, ADAMTS18, PATE4, TYR, ACP2, MTMR8, FNDC1, PPIL1, FSHR, LOC200726, RBM19, VLDLR, DISC1, RNF150, NDC1, VAPB, LRRTM1, SLC38A7, CMTM8, DYRK3,
ZNF577, CNDP2, TAGLN2, GLYCTK, EPHX2, IRGQ, LINC02877, MTR, TRDN, SGPL1, CRYBB2, PRAMEF12, HPGDS, PPP1R14C, UBQLNL, LMOD1, TES, SAMD12, ARPC5L, CD47, ABCC5, PANX3, CTXN2, SLAMF9, TMEM41B,
NOB1, TVP23B, MYO6, FRAT2, TVP23C, GPR83, WASHC2A, STK26, CFAP70, WDR55, CROCC, XPO4, ACTR3B, DRC10, NLRP14, VDR, KRT31, SAMD4B, DCAF1, PCARE, ATG16L1, RNF115, KMT2A, MTERF4, ARC,
ARPP21, TPM3, SLC66A1LP, APOL2, MTRR, PLEKHH1, YBEY, APOL1, HSPA12B, SSBP4, MMP1, TRMT9B, KRT84, JADE1, ZNF343, RFT1, TPBGL, RHOT1, SLC25A48, PLEKHG3, WFDC1, POLR3F, NHERF2, LILRA6, TSFM,
CALCR, LMAN2L, H2BW2, PPP1R1B, GRWD1, RASL12, B4GALT1, HDAC3, CCDC149, TNR, ZNF248, TMC1, TIMM8A, ANKFY1, WNT7B, MRPS10, FAM13A, MMAB, C19orf18, ATRIP, CEP85, ASXL1, RBM20, FCAMR, ARSI,
KCNV1, TMOD1, SF3A3, GAB3, ELMOD1, PIK3IP1, ARL4D, CD1C, BEND3, PASD1, SLC34A1, ALDH5A1, MXRA7, ZNF322P1, LYRM4, CD6, DRC4, COL4A1, LRRC8E, NGB, NDUFAF4, MEOX2, A4GALT, SCARA3, AMIGO2,
TNFAIP3, SAMD14, COPA, MAP1B, ZNF787, CFAP92, ZFP2, BPIFB4, PPP3CB, KLF2, C2CD2, SLC39A3, METTL25B, SND1, TLK2, BRPF3, CCDC86, TIPE2, PVR, CDH16, SLC15A2, CALCA, FAM221B, CERCAM, PRPF4,
HRH1, CEP104, CARD14, ITGA7, CISD3, CTSS, EGFLAM, GSTM4, C10orf105, INMT, GPR39, TEDC2, NF2, BORCS8, THAP6, PLEKHM1, GPRIN1, ADRA2C, C2CD2L, TRAIP, PSRC1, NAV2, ERLEC1, CDCA8, ARHGAP25,
COL23A1, GCFC2, RASAL1, FRS3, MKNK1, SLC9A3, PHLPP1, GATA5, SMIM24, PRAF2, BHLHE22, FLG2, LRRC15, MFN2, SAXO6, BCL2L13, POLR1G, MARK2, CDH5, MED15, KCNQ1, S100A3, RPAP3, ZDHHC8, CKAP2L,
NINJ1, KIF2C, ZBBX, TANGO6, SOX13, USB1, RNASE13, SLC6A6, NUDT16, GNG3, FUT3, ASB6, FUT5, PLD6, ARHGEF16, FCRLA, SH2D5, ATP2A3, SMYD5, ERBIN, MAPK4, CNKSR3, TM9SF1, FGFR4, CAVIN4,
RABEP1, DDX11, ABAT, TRIM34, DSG2, TRIM7, TAF1C, PRCD, CRCP, FBXL18, CHD1L, ZBTB7A, KRTAP19-3, NPTXR, IQSEC3, AFF1, SYNPO, CACHD1, C12orf43, GFAP, ARMC5, ALPI, GLT6D1, ZPBP2, MIEF2,
KRAS, FUT6, PDE7A, ARPIN, GCK, SLC27A4, SHOX, C16orf82, MEGF6, PARP16, NECTIN2, MUC1, NXPH3, KCNQ4, CNN1, CDCA5, TTLL3, PRF1, APMAP, HSD11B1, SPECC1L, TEC, SMIM8, RPL34, ASCC1,
PER3, AMOT, AQP8, NRK, METTL21A, AGRN, CD8A, LRRC38, SIK2, THRB, C4orf36, PDE10A, HUNK, ADM2, SLC2A4, TMEM192, UBAC1, VPS45, ASH1L, IGSF5, CD177, FAM53B, FOSL1, SCNN1B, NRP1,
CLN3, GDF10, ALDH1A2, DHRS12, SMAD6, RDH10, NSL1, MAGI3, HSD17B13, SMTNL2, ANKRD6, PKD1, ADAM17, OSBPL3, CACNG6, TRIM65, RNF43, LINC01565, TKFC, LDHD, GOLM1, TIRAP, KDELR1, SOX10, APOLD1,
ZNF197, SLC11A2, SLC26A9, OPRL1, TP73, CILP2, GOLPH3, LRRC75A, MAP1LC3A, LAD1, DNAJC18, SFTPA1, NWD2, MSANTD4, ILF3, KNCN, CACNG8, ZNF395, EFEMP2, SOBP, NSUN2, RNASEH2B, LDLR, ZNF331, KCTD15,
LAIR1, ALKBH8, RPS6KA1, SNPH, CD2BP2, JPH2, RFC1, ZDHHC21, HLA-DOA, ATAD2B, TNFAIP2, ENTR1, SLC25A15, LAT2, CD81, GM2A, STXBP5L, NADK2, THEM6, EHD4, CCNJL, UBIAD1, N4BP3, RCBTB2, KCNC1,
DOC2A, KIF6, PRPF38A, ZC3H12B, RHPN1, SIPA1L3, PTPN9, PPP5C, CARD18, RNF5, ADARB2, HLA-DRB5, H2BC18, TUSC1, SALL2, KREMEN1, ZNF865, KIF23, ETS1, SPOCK1, C7, KCNIP2, SLC60A2, PRND, KMT5C,
FUT8, PTPRM, EXOC7, KLF14, CD40, CHRM1, REEP1, AJAP1, SLC25A17, SLC25A32, DBX2, ELOVL4, PPP3R2, SP100, SMG9, MSTO1, PURG, TXNL4B, DNAJB6, HM13, ALDH1A3, KDM2B, ASTN2, EEF1AKMT3, OTUD7B,
MPP3, ZMIZ2, C3orf18, SLC9A5, CYP2S1, ZNF324, UPK1B, FBLN1, FCGR3B, LINC02693, CD209, SBK1, ME3, CCL26, CLDN16, CYP8B1, CNPY4, MOB3C, TOM1L2, MUC15, DAD1, C19orf44, CNTLN, KBTBD12, XIRP1,
MLLT6, HMHB1, ARIH1, SNX29, RORB, UGT3A1, SPPL3, OXR1, ZNF362, DYSF, ABCG5, ATPAF1, IER5, ZNF181, ADAMTS6, ZNF302, STN1, CABLES2, PPCDC, TOR2A, ADAM29, GNAO1, SLC35F6, PSMB11, FGFR2,
DDX51, WDR59, NR2E3, GATC, LCE2A, KATNIP, MRS2, ASXL3, IGFBP3, SLC9A9, GALNT4, CTDSP2, CYB561D2, PEG3, DPYD, PARVG, MMD2, B3GALT1, GPR132, ITGA3, GLRA4, NDUFC2-KCTD14, HECTD4, NOS1AP, ORAI2,
MTCH1, TAF1B, ZNF691, SEC14L5, ZNF322, BICD2, SMIM43, KCTD14, ENKD1, SMYD1, NRP2, TOMM40L, SLC25A16, VSIG10L, RNF216, UGT1A10, LGALS14, OR4N4, SNRPA, RILPL1, DDX5, NEURL4, TOMM5, ENHO, UGT1A1,
UGT1A8, UGT1A9, UGT1A4, UGT1A5, UGT1A6, POC1B-GALNT4, UGT1A7, TFAP2E, SCMH1, APPL1, SNHG28, UGT1A3, CYP4F8, ZYG11B, ZBTB7C, SPRR2E, SPRR2B, GLDC, THBD, AP5B1, RIMS4, TRPV6, FLNC, ADIPOQ, VPS36,
ZNF200, NHS, RNF213, NBR1, MIER3, PDLIM4, SPRY4, OTULINL, FBXW2, PLEKHB2, SSTR5, SYNDIG1L, DTNA, UPP2, APLF, RCN3, FADS1, PAQR4, RNF112, SLC9A1, DAPK2, DCLK2, TAC4, ITPR2, C10orf71,
GPKOW, LEF1, POGLUT1, PPIL6, SMOC2, SF3B3, UBE4A, TMEM186, RC3H1, CTNS, MAD2L1BP, ARHGAP6, TCEANC2
